Organism: Drosophila melanogaster
Source: Alliance of Genome Resources curated wild-type expression

Genes expressed here (6):
- y (yellow): (embryonic stage 16, immunohistochemistry) PMID:1465112
- l(3)E8-3-54 (lethal (3) E8-3-54): (embryonic stage 15, in situ reporter) PMID:28305845; (embryonic stage 16, in situ reporter) PMID:28305845; 1 more
- m (miniature): (embryonic stage 15, RNA in situ) PMID:20647469; (embryonic stage 16, RNA in situ) PMID:20647469
- ovo (ovo): (embryonic stage 13, RNA in situ) PMID:7935398; (embryonic stage 14, RNA in situ) PMID:7748792
- mas (masquerade): (embryonic stage 16, immunohistochemistry) PMID:7851790
- sha (shavenoid): (embryonic stage 15, RNA in situ) PMID:20647469; (embryonic stage 16, RNA in situ) PMID:20647469

Further genes annotated to more specific terms (2):
- sr (stripe)
- shot (short stop)

Structure: ventral denticle belt
Multiple rows of denticles located on the ventral surface of the larva. The orientation of the denticles within the belt changes from segment to segment.
Identifier: FBbt:00005201
Parent terms: is a trichome field; part of denticle field
Child terms with annotated genes: denticle row (2)
